Organism: Macaca mulatta
Source: Gene Ontology annotations
Aspect: cellular component
Evidence codes: IBA biological aspect of ancestor; IEA electronic annotation

Genes annotated directly (7):
- CDC20B (cell division cycle 20B): part of, IBA
- UBE2S (ubiquitin conjugating enzyme E2 S): part of, IEA
- FZR1 (fizzy and cell division cycle 20 related 1): part of, IBA
- MAD2L2 (mitotic arrest deficient 2 like 2): colocalizes with, IEA
- ANAPC15 (anaphase promoting complex subunit 15): part of, IEA
- CDC20 (cell division cycle 20): part of, IBA | colocalizes with, IEA
- LAMTOR1 (late endosomal/lysosomal adaptor, MAPK and MTOR activator 1): part of, IEA

Genes annotated directly: part of, IEA; IBA (7):
- ANAPC1 (anaphase promoting complex subunit 1)
- ANAPC10 (anaphase promoting complex subunit 10)
- ANAPC11 (anaphase promoting complex subunit 11)
- ANAPC4 (anaphase promoting complex subunit 4)
- ANAPC5 (anaphase promoting complex subunit 5)
- CDC23 (cell division cycle 23)
- CDC26 (cell division cycle 26)

Genes annotated directly: part of, IBA; IEA (7):
- ANAPC7 (anaphase promoting complex subunit 7)
- ANAPC16 (anaphase promoting complex subunit 16)
- CDC27 (cell division cycle 27)
- ANAPC13 (anaphase promoting complex subunit 13)
- A0A5F8A153
- CDC16 (cell division cycle 16)
- ANAPC2 (anaphase promoting complex subunit 2)

GO term: anaphase-promoting complex
A ubiquitin ligase complex that degrades mitotic cyclins and anaphase inhibitory protein, thereby triggering sister chromatid separation and exit from mitosis. Substrate recognition by APC occurs through degradation signals, the most common of which is termed the Dbox degradation motif, originally discovered in cyclin B.
Identifier: GO:0005680
Synonyms: anaphase promoting complex; cyclosome
Parent terms: is a nuclear ubiquitin ligase complex; is a cullin-RING ubiquitin ligase complex
